GO term: prefoldin complex
Species: Bos taurus
Database: Gene Ontology annotations
Description: A multisubunit chaperone that is capable of delivering unfolded proteins to cytosolic chaperonin, which it acts as a cofactor for. In humans, the complex is a heterohexamer of two PFD-alpha and four PFD-beta type subunits. In Saccharomyces cerevisiae, it also acts in the nucleus to regulate the rate of elongation by RNA polymerase II via a direct effect on histone dynamics.
Identifier: GO:0016272
Parent terms: is a protein-containing complex
Aspect: cellular component
Evidence codes: IBA biological aspect of ancestor; IEA electronic annotation

Genes annotated directly (2):
- PDRG1 (p53 and DNA damage regulated 1): part of, IEA
- PFDN1 (prefoldin subunit 1): part of, IEA

Genes annotated directly: part of, IEA; IBA (6):
LOC101905125, PFDN2, PFDN4, PFDN5, PFDN6, VBP1
